Organism: Rattus norvegicus
Source: Gene Ontology annotations
Aspect: biological process
Evidence codes: IDA direct assay; IEA electronic annotation; IMP mutant phenotype; ISO sequence orthology

Genes annotated directly (4):
- Slc43a2 (solute carrier family 43 member 2): involved in, ISO
- Slc43a1 (solute carrier family 43 member 1): involved in, IEA; ISO
- Slc7a5 (solute carrier family 7 member 5): involved in, IDA PMID:11311135; IMP PMID:25049270; IEA; ISO
- Slc3a2 (solute carrier family 3 member 2): involved in, ISO

GO term: isoleucine transport
The directed movement of isoleucine, (2R*,3R*)-2-amino-3-methylpentanoic acid, into, out of or within a cell, or between cells, by means of some agent such as a transporter or pore.
Identifier: GO:0015818
Parent terms: is a branched-chain amino acid transport; is a neutral amino acid transport
